GO term: polysaccharide binding
Species: Drosophila melanogaster
Database: Gene Ontology annotations
Description: Binding to a polysaccharide, a polymer of many (typically more than 10) monosaccharide residues linked glycosidically.
Identifier: GO:0030247
Parent terms: is a carbohydrate binding
Child terms with annotated genes: (1->3)-beta-D-glucan binding (3); glycogen binding (2); starch binding (5)
Aspect: molecular function
Evidence codes: TAS traceable author statement

Genes annotated directly (1):
- Sr-CI (Scavenger receptor class C, type I): enables, TAS PMID:10758400

Further genes annotated to more specific terms (10):
- CG11619 (uncharacterized protein)
- CG18135 (uncharacterized protein)
- CG2818 (uncharacterized protein)
- CG3942 (uncharacterized protein)
- CG9394 (uncharacterized protein)
- Gbs-70E (Glycogen binding subunit 70E)
- Gbs-76A (Glycogen binding subunit 76A)
- GNBP1 (Gram-negative bacteria binding protein 1)
- GNBP2 (Gram-negative bacteria binding protein 2)
- GNBP3 (Gram-negative bacteria binding protein 3)
